Organism: Homo sapiens
Source: DSigDB
Evidence: PubChem bioassay activity

Targets (4):
- ESR1 (estrogen receptor 1)
- MRGPRX1 (MAS related GPR family member X1)
- CFTR (CF transmembrane conductance regulator)
- NFE2L2 (NFE2 like bZIP transcription factor 2): Potency 10.3225 uM

Compound: THIORPHAN
